# RS domain binding

Organism: Homo sapiens
Source: miEAA, miRPathDB GO Molecular function mature

microRNAs (4):
hsa-miR-103a-3p, hsa-miR-4720-3p, hsa-miR-4804-3p, hsa-miR-551b-5p
